# ventrolateral thalamic nucleus

Organism: Danio rerio
Source: Alliance of Genome Resources curated wild-type expression
Aspect: zebrafish anatomy

Genes expressed here (23):
- id2b (inhibitor of DNA binding 2b): (Adult, RNA in situ) PMID:26107416
- id4 (inhibitor of DNA binding 4): (Adult, RNA in situ) PMID:26107416
- dre-mir-221 (microRNA 221): (Adult, RNA in situ) PMID:17711588
- slc6a3 (solute carrier family 6 member 3): (Juvenile:Days 30-44, RNA in situ) PMID:20017209
- ddc (dopa decarboxylase): (Juvenile:Days 30-44, RNA in situ) PMID:20017209
- hcrtr2 (hypocretin receptor 2): (Adult, RNA in situ) PMID:17941721
- anos1a (anosmin 1a): (Adult, RNA in situ) PMID:22472058
- septin5b (septin 5b): (Adult, RNA in situ) PMID:28261064
- th (tyrosine hydroxylase): (Juvenile:Days 30-44, RNA in situ) PMID:20017209
- septin8b (septin 8b): (Adult, RNA in situ) PMID:28414113
- septin8a (septin 8a): (Adult, RNA in situ) PMID:28414113
- septin5a (septin 5a): (Adult, RNA in situ) PMID:28261064
- gad1b (glutamate decarboxylase 1b): (Adult, RNA in situ) PMID:19673006
- pmch (pro-melanin-concentrating hormone): (Adult, immunohistochemistry) PMID:19827161
- anos1b (anosmin 1b): (Adult, RNA in situ) PMID:22472058
- kiss1ra (KISS1 receptor a): (Adult, immunohistochemistry) PMID:31471710
- adipor1a (adiponectin receptor 1a): (Adult, RNA in situ) PMID:30843204
- hrh3 (histamine receptor H3): (Adult, RNA in situ) PMID:32743878
- id2a (inhibitor of DNA binding 2a): (Adult, RNA in situ) PMID:26107416
- septin3 (septin 3): (Adult, RNA in situ) PMID:28261064
- adipor1b (adiponectin receptor 1b): (Adult, RNA in situ) PMID:30843204
- zbtb18 (zinc finger and BTB domain containing 18): (Adult, RNA in situ) PMID:26107416
- adipor2 (adiponectin receptor 2): (Adult, RNA in situ) PMID:30843204

Identifier: ZFA:0000306
Parent terms: is a ventral thalamus nucleus; part of ventral thalamus
